embryonic/larval tracheal transverse connective
Drosophila melanogaster, FlyBase phenotype annotations (phenotypic class, or the anatomical structure affected)

Embryonic/larval trachea that connects the dorsal and lateral trunks.

Identifier: FBbt:00000254
Synonyms: a and b branch; larval transverse connective; outer segmental trachea; ventral segmental trachea
Parent terms: is a embryonic/larval tracheal section; is a primary tracheal branch

Genes whose perturbation gives this phenotype (14):
- 2L0445: 2L0445<2L0445> (somatic clone) PMID:17603107
- chico (chico): chico<flp147E> PMID:10887083
- conv (convoluted): conv<k06507b> PMID:10887083
- dap (dacapo): dap<04454> PMID:10887083; dap<4> PMID:10887083
- knk (knickkopf): knk<ex59> PMID:10887083
- Lac (Lachesin): Lac<k11012b> PMID:10887083
- Mmp2 (Matrix metalloproteinase 2): Mmp2<W307stop> (third instar larval stage) PMID:19751719
- mmy (mummy): mmy<k13717b> PMID:10887083
- nrv2 (nervana 2): nrv2<k04223> PMID:10887083
- pck (pickel): pck<VE896> PMID:10887083; pck<EA97> PMID:10887083
- sinu (sinuous): sinu<06524> PMID:10887083
- Src42A (Src oncogene at 42A): Src42A<F80> (embryonic stage) PMID:22446736
- vari (varicose): vari<03953b> PMID:10887083
- wun (wunen): wun<unspecified> PMID:22675212
